microRNA set: CTC-459F4.2
Species: Homo sapiens
Database: miEAA, NPInter mature

microRNAs (1):
- hsa-miR-106a-3p
